GO term: transmembrane monodehydroascorbate reductase activity
Species: Danio rerio
Database: Gene Ontology annotations
Description: Oxidation of monodehydroascorbate outside of a membrane coupled to the reduction of L-ascorbate to monodehydro-L-ascorbate radical on the inner side of a membrane. Electrons get transferred across the membrane during the reaction.
Identifier: GO:0140575
Parent terms: is a oxidoreductase activity
Aspect: molecular function
Evidence codes: IBA biological aspect of ancestor; IEA electronic annotation; ISS sequence or structural similarity

Genes annotated directly (2):
- cyb561 (cytochrome b561): enables, IBA
- cybrd1 (cytochrome b reductase 1): enables, ISS; IEA
